secretory IgA immunoglobulin complex
Rattus norvegicus, Gene Ontology annotations

A polymeric IgA immunoglobulin complex that is complexed with one chain of secretory component (SC). Polymeric IgA is present in mucosal areas, having been transported via a transcytosis mechanism in mucosal epithelial cells relying on the polymeric Ig receptor, a portion of which then remains bound to the polymeric IgA as secretory component.

Identifier: GO:0071751
Synonyms: secretory IgA antibody; sIgA antibody
Parent terms: is a polymeric IgA immunoglobulin complex
Child terms with annotated genes: secretory dimeric IgA immunoglobulin complex (1)
Aspect: cellular component
Evidence codes: IEA electronic annotation; ISO sequence orthology; ISS sequence or structural similarity

Genes annotated directly (2):
- Pigr (polymeric immunoglobulin receptor): part of, ISS; ISO
- Jchain (joining chain of multimeric IgA and IgM): part of, IEA; ISO
